Gene set: columnar/cuboidal epithelial cell development
Species: Homo sapiens
Database: Harmonizome dataset GO Biological Process Annotations 2015
Description: The process whose specific outcome is the progression of a columnar/cuboidal epithelial cell over time, from its formation to the mature structure. A columnar/cuboidal epithelial cell is a cell usually found in a two dimensional sheet with a free surface. Columnar/cuboidal epithelial cells take on the shape of a column or cube. (Gene Ontology, GO_0002066)
Link: http://amigo.geneontology.org/amigo/term/GO:0002066
Set type: biological process

Genes (25):
BMP6, NKX2-2, CDH1, BMP4, PDPK1, BMP5, SPDEF, ROS1, WNT5A, SMO, TIGAR, RARA, SHROOM3, YIPF6, INSM1, CDK6, PRDM1, PAX6, KLF5, RARG, DICER1, SIDT2, NKX3-2, RARB, C1GALT1
